Relations of Homo sapiens FRAT1 in curated interaction databases, through Pathway Commons

FRAT1 interacts with AXIN1 (IntAct) [PMID 10428961, 10481074]; DVL1 (BioGRID/HPRD) [PMID 10428961]; EIF2B5 (IntAct) [PMID 10481074]; GPRASP2 (BioGRID) [PMID 21988832]; GRN (BioGRID) [PMID 21988832]; GSK3A (IntAct/BioGRID) [PMID 10481074, 23602568, 26496610, 33961781]; GSK3B (BIND/IntAct/BioGRID/HPRD) [PMID 10428961, 10481074, 11738041, 12095675, 23455922, 23602568 and 2 more]; KCNK5 (BioGRID) [PMID 21988832]; KRAS (IntAct/BioGRID) [PMID 26496610]; KRT18 (BioGRID) [PMID 21988832]; LAMC3 (BioGRID) [PMID 21988832]; LMAN2 (BioGRID) [PMID 21988832]; LTBP4 (BioGRID) [PMID 21988832]; MAP3K1 (BioGRID) [PMID 24135036]; PIAS1 (IntAct/BioGRID) [PMID 26496610]; PLSCR1 (BioGRID) [PMID 21988832]; PSMA3 (BioGRID) [PMID 21988832]; RABEP2 (BioGRID) [PMID 21988832]; TDRD7 (BioGRID) [PMID 21988832].
FRAT1 is in a complex with GSK3B (IntAct) [PMID 14681455].